microRNA: mmu-miR-6932-3p
Species: Mus musculus
Database: DIANA-TarBase v9

Targets supported by HITS-CLIP (5):
Amotl2, Pip5k1c, Rdh12, Rpl6, Tmbim6
